ANAPC1 (anaphase promoting complex subunit 1)
Homo sapiens, ChIP-Atlas target genes

Method: ChIP-seq peaks within 1 kb of the transcription start site, averaged over public experiments; at most 1,000 genes are listed

Genes ranked by mean peak score (55):
PXMP2, POLE, BMF, NT5C2, JARID2, E2F4, FZD1, PREX1, ARID3A, CELF3, TIGD5, EEF1D, RTEL1, RNF121, LOC100133315, TMEM63C, UBE2I, LOC100289561, MRPL28, EEF1A1, PIAS3, AMN1, RELA, CIITA, SNX15,
NRL, DCAF11, SMARCD3, TSKU, USP17L5, USP17L30, USP17L29, USP17L28, USP17L27, USP17L26, USP17L25, USP17L24, CCDC106, TPRA1, PUSL1, ACAP3, SYNGR2, OGFOD2, MGAT5, RHBDD3, EWSR1, B4GALT5, ARID2, AP3S1, PPP3CB,
PIK3CD, NSD2, RPL17-C18orf32, RPL17, TANC2
